microRNA set: response to wounding (GO:0009611)
Species: Arabidopsis thaliana
Database: miEAA, GO Annotations indirect mature

microRNAs (1):
ath-miR163
